Gene list: Lipodystrophy
Species: Homo sapiens
Database: Enrichr library Rare Diseases GeneRIF ARCHS4 Predictions
Set type: genes associated with a disease
Resource: https://www.ncbi.nlm.nih.gov/gene/about-generif

Genes (200):
ABCD1, ACACB, ACO1, ACP2, ACP5, ACSL1, ADH1B, ADIPOQ, AGPAT2, AIFM2, ALDH2, AMPD3, ANXA11, AOC3, AP5B1, APOC1, AQP7, ARAP1, ARHGAP31, BCL3, BOK, C14orf180, C1QA, C1QC, C3AR1,
C5AR1, CAPG, CCR1, CCR5, CCRL2, CD14, CD163, CD4, CD68, CEBPA, CEBPB, CFD, CHMP4B, CIDEC, CMKLR1, CREG1, CSF1R, CTDSP1, CTSA, CTSB, CTSD, CTSH, CTSL, CTSZ, CXCL16,
CYBA, CYP27A1, DGAT2, EFHD2, EHBP1L1, EHD1, ELF4, ELL, EMILIN2, ENG, FCER1G, FCGRT, FLVCR2, FOLR2, FTL, FURIN, G0S2, GAA, GM2A, GNAI2, GNS, GPAM, GPD1, GPR84, GPX1,
GRINA, GRN, GSN, HCK, HEXB, HMOX1, ICAM1, IER3, IFI30, IFNGR2, IL13RA1, ITGAX, LACTB, LAMP1, LAPTM5, LGALS9, LGMN, LILRB2, LILRB4, LILRB5, LIPE, LPL, LRP10, MAN2B1, MAP2K3,
MAPKAPK2, METRNL, MGAT1, MGLL, MMP19, MOB3C, MSC, MVP, MYO9B, NAGLU, NCF2, NFKB2, NFKBIE, NINJ1, NPC2, NPL, NR1H3, NUCB1, OGFR, OSCAR, PC, PFKFB3, PIK3R5, PILRA, PIM3,
PLAUR, PLEKHM2, PLEKHO2, PLIN1, PLIN4, PLXND1, PNPLA2, PNPLA6, PPP1R18, PRKCD, PSAP, PXDC1, RAB20, RAB35, RAB5C, RAB7B, RAPGEF1, RELB, RETSAT, RHOG, RILP, RNASE1, RNF19B, RNH1, RRAS,
RXRA, SBNO2, SDF4, SEMA3G, SIGLEC1, SIGLEC9, SIRPA, SLC15A3, SLC2A6, SLC43A2, SLC49A3, SLC66A2, SPHK1, SPI1, SPSB1, SQOR, SRC, STAB1, STAT6, STK40, STX11, STXBP2, TBC1D2B, TCIRG1, TFE3,
TICAM1, TLN1, TLR2, TMBIM1, TMEM127, TNFAIP2, TNFRSF14, TNFRSF1A, TNFRSF1B, TNIP1, TOM1, TPP1, TRARG1, TRIM25, TRIP10, TSPAN4, TSPO, TYMP, TYROBP, UNC93B1, USF2, VASP, VSIG4, WDR81, ZC3H12A
